histone H4K20 monomethyltransferase activity
Bos taurus, Gene Ontology annotations

Catalysis of the reaction: L-lysyl20-[histone H4] + S-adenosyl-L-methionine = H+ + N6-methyl-L-lysyl20-[histone H4] + S-adenosyl-L-homocysteine. This reaction is the addition of a methyl group to the unmethylated lysine residue at position 20 of histone H4, producing histone H4K20me.

Identifier: GO:0140944
Synonyms: histone H4K20 monomethylation; histone lysine N-monomethyltransferase activity (H4-K20 specific)
Parent terms: is a histone H4K20 methyltransferase activity
Aspect: molecular function
Evidence codes: IEA electronic annotation; ISS sequence or structural similarity

Genes annotated directly (2):
- KMT5A (lysine methyltransferase 5A): enables, IEA; ISS
- KMT5B (lysine methyltransferase 5B): enables, IEA; ISS

Genes annotated directly: enables, IEA (5):
- G3X834
- PRDM9 (PR domain containing 9)
- PRDM6 (PR/SET domain 6)
- KMT5C (lysine methyltransferase 5C)
- A0AAA9SSU7
